# Skin Vesicle

Organism: Homo sapiens
Source: DisGeNET, all sources
Class: Finding

Score 0.1 to 0.3 (20):
- ATP2A2 (ATPase sarcoplasmic/endoplasmic reticulum Ca2+ transporting 2)
- COL7A1 (collagen type VII alpha 1 chain)
- DKC1 (dyskerin pseudouridine synthase 1)
- DSC3 (desmocollin 3)
- KRT5 (keratin 5)
- KRT14 (keratin 14)
- PARN (poly(A)-specific ribonuclease)
- PKP1 (plakophilin 1)
- PLEC (plectin)
- STAT3 (signal transducer and activator of transcription 3)
- TERC (telomerase RNA component)
- TERT (telomerase reverse transcriptase)
- TINF2 (TERF1 interacting nuclear factor 2)
- ATP2C1 (ATPase secretory pathway Ca2+ transporting 1)
- RTEL1 (regulator of telomere elongation helicase 1)
- WRAP53 (WD repeat containing antisense to TP53)
- NOP10 (NOP10 ribonucleoprotein)
- NHP2 (NHP2 ribonucleoprotein)
- USB1 (U6 snRNA biogenesis phosphodiesterase 1)
- CTC1 (CST telomere replication complex component 1)

UMLS: C3814530
